Organism: Candida dubliniensis CD36
Source: Gene Ontology annotations
Aspect: molecular function
Evidence codes: IEA electronic annotation

Genes annotated directly (1):
- CD36_80980 (uncharacterized protein): enables, IEA

GO term: beta-tubulin binding
Binding to the microtubule constituent protein beta-tubulin.
Identifier: GO:0048487
Synonyms: beta tubulin binding
Parent terms: is a tubulin binding
